# abnormal alpha-beta intraepithelial t cell morphology

Organism: Mus musculus (genes given as human orthologs)
Source: Harmonizome dataset MPO Gene-Phenotype Associations
Set type: phenotype
Association: gene-phenotype associations from phenotyping studies of knockout mice
Measurement: association by various assays depending on phenotype

any structural anomaly of a alpha-beta T cell present in columnar epithelia such as in the gastrointestinal tract; intraepithelial T cells often have distinct developmental pathways and activation requirements (Mammalian Phenotype Ontology, MP_0008399)

Genes (11):
- IGHM (immunoglobulin heavy constant mu)
- TNF (tumor necrosis factor)
- PIGR (polymeric immunoglobulin receptor)
- PTPRC (protein tyrosine phosphatase receptor type C)
- ABCB1 (ATP binding cassette subfamily B member 1)
- LCK (LCK proto-oncogene, Src family tyrosine kinase)
- RORC (RAR related orphan receptor C)
- IL2RG (interleukin 2 receptor subunit gamma)
- CD247 (CD247 molecule)
- IL2 (interleukin 2)
- CCR6 (C-C motif chemokine receptor 6)

Link: http://www.informatics.jax.org/searches/Phat.cgi?id=MP:0008399
